panic disorder
Mus musculus, Alliance of Genome Resources disease annotations

An anxiety disorder that is characterized by unexpected and repeated episodes of intense fear accompanied by physical symptoms that may include chest pain, heart palpitations, shortness of breath, dizziness, or abdominal distress.

Identifier: DOID:594
Synonyms: panic anxiety syndrome; Panic Attack; Panic Attacks; Panic Disorders
Parent terms: is a anxiety disorder
Evidence codes: IEA electronic annotation

Associated genes (9):
- Cckbr (cholecystokinin B receptor): implicated via orthology, IEA based on CCKBR (Hsa)
- Crh (corticotropin releasing hormone): implicated via orthology, IEA based on CRH (Hsa)
- Htr1a (5-hydroxytryptamine (serotonin) receptor 1A): implicated via orthology, IEA based on HTR1A (Hsa), Htr1a (Rno)
- Manea (mannosidase, endo-alpha): implicated via orthology, IEA based on MANEA (Hsa)
- Maoa (monoamine oxidase A): implicated via orthology, IEA based on MAOA (Hsa)
- Mbl2 (mannose-binding lectin (protein C) 2): implicated via orthology, IEA based on MBL2 (Hsa)
- Nps (neuropeptide S): implicated via orthology, IEA based on NPS (Hsa)
- Npsr1 (neuropeptide S receptor 1): implicated via orthology, IEA based on NPSR1 (Hsa)
- Tph2 (tryptophan hydroxylase 2): marker via orthology, IEA based on Tph2 (Rno) | implicated via orthology, IEA based on TPH2 (Hsa)
